GO term: DNA-templated transcription termination
Species: Gallus gallus
Database: Gene Ontology annotations
Description: The completion of transcription: the RNA polymerase pauses, the RNA-DNA hybrid dissociates, followed by the release of the RNA polymerase from its DNA template.
Identifier: GO:0006353
Synonyms: DNA-dependent transcription, termination; DNA-templated transcription, termination; termination of DNA-dependent transcription; termination of transcription, DNA-dependent
Parent terms: is a RNA biosynthetic process; part of DNA-templated transcription
Child terms with annotated genes: termination of RNA polymerase I transcription (2); termination of RNA polymerase II transcription (5); termination of RNA polymerase III transcription (10); termination of mitochondrial transcription (1)
Aspect: biological process
Evidence codes: IEA electronic annotation

Genes annotated directly (3):
- SETX (senataxin): involved in, IEA
- TTF2 (transcription termination factor 2): involved in, IEA
- PRMT5 (protein arginine methyltransferase 5): involved in, IEA

Further genes annotated to more specific terms (17):
MAZ, MTERF2, PCF11, POLR1C, POLR1D, POLR2E, POLR2F, POLR2L, POLR3A, POLR3B, POLR3E, POLR3F, POLR3K, PTRF, SSU72, TTF1, XRN2
